Organism: Homo sapiens
Source: TFLink, small- and large-scale evidence (part 4 of 5)

Targets, continued:
SIDT2, SIGIRR, SIGLEC15, SIGLEC6, SIGLECL1, SIGMAR1, SIK2, SIK3, SIKE1, SIL1, SIM1, SIM2, SIMC1, SIN3A, SIN3B, SINHCAF, SIPA1L1, SIPA1L3, SIRAL1, SIRAL2, SIRPA, SIRT1, SIRT2, SIRT3, SIRT4,
SIRT5, SIRT6, SIRT7, SIT1, SIVA1, SIX1, SIX2, SIX3, SIX4, SIX5, SIX6, SKA1, SKA2, SKA3, SKAP2, SKI, SKIC2, SKIC3, SKIC8, SKIDA1, SKIL, SKOR2, SKP1, SKP2, SLAIN1,
SLAIN2, SLAMF6, SLAMF8, SLBP, SLC10A2, SLC10A3, SLC10A4, SLC10A7, SLC11A2, SLC12A1, SLC12A2, SLC12A4, SLC12A5, SLC12A6, SLC12A7, SLC12A8, SLC12A9, SLC13A5, SLC15A1, SLC15A3, SLC15A4, SLC16A1, SLC16A10, SLC16A11, SLC16A12,
SLC16A13, SLC16A2, SLC16A3, SLC16A4, SLC16A5, SLC16A6, SLC16A7, SLC16A8, SLC16A9, SLC17A3, SLC17A4, SLC17A5, SLC17A6, SLC17A7, SLC18A2, SLC18A3, SLC18B1, SLC19A1, SLC19A2, SLC19A3, SLC1A1, SLC1A2, SLC1A4, SLC1A5, SLC1A6,
SLC20A1, SLC20A2, SLC22A11, SLC22A14, SLC22A15, SLC22A17, SLC22A2, SLC22A23, SLC22A3, SLC22A31, SLC22A4, SLC22A5, SLC22A8, SLC23A1, SLC23A2, SLC24A1, SLC24A2, SLC24A3, SLC25A1, SLC25A10, SLC25A11, SLC25A12, SLC25A13, SLC25A14, SLC25A15,
SLC25A16, SLC25A17, SLC25A18, SLC25A19, SLC25A20, SLC25A21, SLC25A22, SLC25A23, SLC25A24, SLC25A25, SLC25A26, SLC25A27, SLC25A28, SLC25A29, SLC25A3, SLC25A30, SLC25A32, SLC25A33, SLC25A35, SLC25A36, SLC25A37, SLC25A38, SLC25A39, SLC25A4, SLC25A40,
SLC25A42, SLC25A43, SLC25A44, SLC25A45, SLC25A46, SLC25A48, SLC25A5, SLC25A51, SLC25A53, SLC25A6, SLC26A1, SLC26A11, SLC26A2, SLC26A4, SLC26A5, SLC26A6, SLC26A8, SLC27A1, SLC27A2, SLC27A3, SLC27A4, SLC27A5, SLC27A6, SLC29A1, SLC29A2,
SLC29A3, SLC2A1, SLC2A10, SLC2A11, SLC2A12, SLC2A13, SLC2A14, SLC2A2, SLC2A3, SLC2A4, SLC2A4RG, SLC2A6, SLC2A8, SLC2A9, SLC30A1, SLC30A10, SLC30A2, SLC30A3, SLC30A4, SLC30A5, SLC30A6, SLC30A7, SLC30A9, SLC31A1, SLC31A2,
SLC32A1, SLC33A1, SLC33A2, SLC34A1, SLC34A3, SLC35A1, SLC35A2, SLC35A3, SLC35A4, SLC35A5, SLC35B1, SLC35B2, SLC35B3, SLC35B4, SLC35C1, SLC35D1, SLC35D2, SLC35D3, SLC35D4, SLC35E1, SLC35E2A, SLC35E2B, SLC35E3, SLC35E4, SLC35F1,
SLC35F2, SLC35F3, SLC35F5, SLC35F6, SLC35G1, SLC35G2, SLC35G6, SLC35H1, SLC36A1, SLC36A4, SLC37A1, SLC37A2, SLC37A3, SLC38A1, SLC38A10, SLC38A12, SLC38A2, SLC38A3, SLC38A5, SLC38A6, SLC38A7, SLC38A8, SLC38A9, SLC39A1, SLC39A10,
SLC39A11, SLC39A13, SLC39A14, SLC39A2, SLC39A3, SLC39A4, SLC39A6, SLC39A7, SLC39A8, SLC39A9, SLC3A2, SLC40A1, SLC41A1, SLC41A2, SLC41A3, SLC43A1, SLC43A2, SLC43A3, SLC44A1, SLC44A2, SLC44A3, SLC45A2, SLC45A3, SLC45A4, SLC46A1,
SLC46A2, SLC46A3, SLC48A1, SLC49A3, SLC49A4, SLC4A1, SLC4A10, SLC4A11, SLC4A1AP, SLC4A2, SLC4A3, SLC4A4, SLC4A5, SLC4A7, SLC4A8, SLC50A1, SLC51A, SLC52A2, SLC5A11, SLC5A2, SLC5A3, SLC5A6, SLC5A7, SLC60A1, SLC60A2,
SLC61A1, SLC66A1, SLC66A1LP, SLC66A2, SLC66A3, SLC67A1, SLC67A2, SLC68A1, SLC6A1, SLC6A11, SLC6A15, SLC6A17, SLC6A19, SLC6A2, SLC6A20, SLC6A3, SLC6A4, SLC6A5, SLC6A6, SLC6A8, SLC6A9, SLC71A1, SLC71A2, SLC71A3P, SLC75A1,
SLC7A1, SLC7A10, SLC7A11, SLC7A2, SLC7A3, SLC7A5, SLC7A6, SLC7A6OS, SLC7A7, SLC7A8, SLC8A2, SLC8A3, SLC8B1, SLC9A1, SLC9A2, SLC9A5, SLC9A6, SLC9A7, SLC9A8, SLC9B1, SLC9B2, SLC9C2, SLC9D1, SLCO1A2, SLCO2B1,
SLCO3A1, SLCO4A1, SLCO4C1, SLCO5A1, SLCO6A1, SLF1, SLF2, SLFN11, SLFN12, SLFN13, SLFN5, SLFNL1, SLIRP, SLIRP-OT1, SLIT1, SLIT2, SLIT3, SLITRK1, SLITRK2, SLITRK3, SLITRK4, SLITRK5, SLK, SLMAP, SLTM,
SLU7, SLX4, SLX4IP, SLX9, SMAD1, SMAD2, SMAD3, SMAD4, SMAD5, SMAD6, SMAD7, SMAGP, SMAP1, SMAP2, SMARCA1, SMARCA2, SMARCA4, SMARCA5, SMARCAD1, SMARCAL1, SMARCB1, SMARCC1, SMARCC2, SMARCD1, SMARCD2,
SMARCD3, SMARCE1, SMC1A, SMC1B, SMC2, SMC3, SMC4, SMC5, SMC6, SMCHD1, SMCO4, SMCR8, SMDT1, SMG1, SMG5, SMG6, SMG7, SMG8, SMG9, SMIM1, SMIM10, SMIM10L1, SMIM10L2A, SMIM10L2B, SMIM12,
SMIM13, SMIM14, SMIM15, SMIM19, SMIM20, SMIM22, SMIM26, SMIM29, SMIM3, SMIM30, SMIM38, SMIM39, SMIM41, SMIM43, SMIM7, SMIM8, SMKR1, SMLR1, SMNDC1, SMO, SMOC2, SMOX, SMPD1, SMPD2, SMPD3,
SMPD4, SMPDL3A, SMPDL3B, SMS, SMTN, SMU1, SMUG1, SMURF1, SMURF2, SMYD2, SMYD3, SMYD4, SMYD5, SNAI1, SNAI2, SNAI3, SNAP23, SNAP25, SNAP29, SNAP47, SNAP91, SNAPC1, SNAPC2, SNAPC3, SNAPC4,
SNAPC5, SNAPIN, SNCA, SNCB, SNCG, SND1, SNED1, SNF8, SNIP1, SNN, SNPH, SNRK, SNRNP200, SNRNP25, SNRNP27, SNRNP35, SNRNP40, SNRNP48, SNRNP70, SNRPA, SNRPA1, SNRPB, SNRPB2, SNRPC, SNRPD1,
SNRPD2, SNRPD3, SNRPE, SNRPF, SNRPG, SNRPN, SNTA1, SNTB2, SNTG1, SNTG2, SNU13, SNUPN, SNURF, SNW1, SNX1, SNX10, SNX11, SNX12, SNX13, SNX14, SNX15, SNX16, SNX17, SNX18, SNX19,
SNX2, SNX21, SNX22, SNX25, SNX27, SNX29, SNX3, SNX30, SNX32, SNX33, SNX4, SNX5, SNX6, SNX7, SNX8, SNX9, SOAT1, SOBP, SOCS1, SOCS2, SOCS3, SOCS4, SOCS5, SOCS6, SOCS7,
SOD1, SOD2, SOD3, SOHLH2, SON, SORBS1, SORBS3, SORCS1, SORCS2, SORCS3, SORD, SORL1, SORT1, SOS1, SOS2, SOST, SOSTDC1, SOWAHA, SOWAHB, SOWAHC, SOWAHD, SOX1, SOX10, SOX11, SOX12,
SOX13, SOX14, SOX15, SOX18, SOX2, SOX21, SOX3, SOX5, SOX6, SOX7, SOX8, SOX9, SP1, SP100, SP110, SP140, SP140L, SP2, SP3, SP4, SP5, SP6, SP7, SP8, SP9,
SPA17, SPAAR, SPACA5, SPACA6, SPACA9, SPAG1, SPAG16, SPAG17, SPAG4, SPAG5, SPAG6, SPAG7, SPAG8, SPAG9, SPARC, SPARCL1, SPART, SPAST, SPATA1, SPATA12, SPATA13, SPATA16, SPATA17, SPATA18, SPATA2,
SPATA20, SPATA24, SPATA2L, SPATA31E1, SPATA32, SPATA33, SPATA4, SPATA6, SPATA7, SPATA9, SPATC1L, SPATS1, SPATS2, SPATS2L, SPC24, SPC25, SPCS1, SPCS2, SPCS3, SPDL1, SPDYA, SPDYC, SPECC1, SPECC1L, SPEF1,
SPEF2, SPEG, SPEM3, SPEN, SPESP1, SPG11, SPG21, SPG7, SPHK1, SPHK2, SPHKAP, SPI1, SPIB, SPICE1, SPIDR, SPIN1, SPIN2A, SPIN2B, SPIN3, SPIN4, SPINDOC, SPINK2, SPINK4, SPINT1, SPINT2,
SPIRE1, SPIRE2, SPMAP2L, SPMIP4, SPMIP5, SPMIP8, SPN, SPNS1, SPNS2, SPNS3, SPOCD1, SPOCK1, SPOCK2, SPOCK3, SPON1, SPON2, SPOP, SPOPL, SPOUT1, SPP1, SPPL2A, SPPL2B, SPPL3, SPR, SPRED1,
SPRED2, SPRED3, SPRING, SPRTN, SPRY1, SPRY2, SPRY3, SPRY4, SPRYD3, SPRYD4, SPRYD7, SPSB1, SPSB2, SPSB3, SPSB4, SPTAN1, SPTB, SPTBN1, SPTBN2, SPTBN4, SPTLC1, SPTLC2, SPTLC3, SPTSSA, SPTSSB,
SPTY2D1, SQLE, SQSTM1, SRA1, SRARP, SRBD1, SRC, SRCAP, SRCIN1, SRD5A1, SRD5A2, SRD5A3, SREBF1, SREBF2, SREK1, SREK1IP1, SRF, SRFBP1, SRGAP1, SRGAP2, SRGAP2C, SRGAP3, SRGN, SRI, SRM,
SRMS, SRP14, SRP19, SRP54, SRP68, SRP72, SRP9, SRPK1, SRPK2, SRPRA, SRPRB, SRPX, SRR, SRRD, SRRM1, SRRM2, SRRM3, SRRM4, SRRM5, SRRT, SRSF1, SRSF10, SRSF11, SRSF12, SRSF2,
SRSF3, SRSF4, SRSF5, SRSF6, SRSF7, SRSF8, SRSF9, SRXN1, SRY, SS18, SS18L1, SS18L2, SSB, SSBP1, SSBP2, SSBP3, SSBP4, SSC4D, SSC5D, SSH1, SSH2, SSH3, SSMEM1, SSNA1, SSPOP,
SSR1, SSR2, SSR3, SSR4, SSRP1, SST, SSTR1, SSTR2, SSTR3, SSU72, SSX2IP, ST13, ST14, ST20, ST3GAL1, ST3GAL2, ST3GAL3, ST3GAL4, ST3GAL5, ST3GAL6, ST6GAL1, ST6GAL2, ST6GALNAC1, ST6GALNAC3, ST6GALNAC4,
ST6GALNAC5, ST6GALNAC6, ST7, ST7L, ST8SIA1, ST8SIA2, ST8SIA4, ST8SIA5, ST8SIA6, STAC, STAC2, STAG1, STAG2, STAG3, STAM, STAM2, STAMBP, STAP2, STAR, STARD10, STARD13, STARD3, STARD3NL, STARD4, STARD5,
STARD6, STARD7, STARD8, STARD9, STAT1, STAT2, STAT3, STAT4, STAT5A, STAT5B, STAT6, STAU1, STAU2, STBD1, STC2, STEAP1, STEAP1B, STEAP2, STEAP3, STEAP4, STEEP1, STIL, STIM1, STIM2, STIMATE,
STIMATE-MUSTN1, STING1, STIP1, STK10, STK11, STK11IP, STK16, STK17A, STK17B, STK24, STK25, STK26, STK3, STK32A, STK32B, STK32C, STK33, STK35, STK36, STK38, STK38L, STK4, STK40, STKLD1, STMN1,
STMN3, STMND1, STMP1, STN1, STOM, STOML1, STOML2, STON1, STON2, STOX1, STOX2, STPG1, STPG2, STRA6, STRADA, STRADB, STRAP, STRBP, STRIP1, STRIP2, STRN, STRN3, STRN4, STT3A, STT3B,
STUB1, STUM, STX10, STX11, STX12, STX16, STX16-NPEPL1, STX17, STX18, STX1A, STX1B, STX2, STX3, STX4, STX5, STX7, STX8, STXBP1, STXBP2, STXBP3, STXBP4, STXBP5, STXBP5L, STXBP6, STYK1,
STYX, STYXL1, SUB1, SUCLA2, SUCLG1, SUCLG2, SUCNR1, SUCO, SUDS3, SUFU, SUGCT, SUGP1, SUGP2, SUGT1, SULF1, SULF2, SULT1A2, SULT1C2, SULT2B1, SULT4A1, SULT6B1, SUMF1, SUMF2, SUMO1, SUMO2,
SUMO3, SUMO4, SUN1, SUN2, SUOX, SUPT16H, SUPT20H, SUPT3H, SUPT4H1, SUPT5H, SUPT6H, SUPT7L, SUPV3L1, SURF1, SURF2, SURF4, SURF6, SUSD1, SUSD3, SUSD4, SUSD5, SUSD6, SUV39H1, SUV39H2, SUZ12,
SV2A, SV2B, SV2C, SVBP, SVIL, SVIP, SVOP, SVOPL, SWAP70, SWI5, SWSAP1, SWT1, SYAP1, SYBU, SYCE1L, SYCE2, SYCE3, SYCN, SYCP2, SYCP2L, SYDE1, SYDE2, SYF2, SYK, SYMPK,
SYN1, SYN2, SYN3, SYNC, SYNCRIP, SYNDIG1, SYNDIG1L, SYNE1, SYNE2, SYNE4, SYNGAP1, SYNGR1, SYNGR2, SYNGR3, SYNGR4, SYNJ1, SYNJ2, SYNJ2BP, SYNJ2BP-COX16, SYNPO2, SYNPO2L, SYNRG, SYP, SYPL1, SYPL2,
SYS1, SYS1-DBNDD2, SYT1, SYT10, SYT11, SYT13, SYT14, SYT17, SYT2, SYT3, SYT4, SYT5, SYT6, SYT7, SYT8, SYTL1, SYTL2, SYTL3, SYTL4, SYVN1, SZRD1, SZT2, TAAR8, TAB1, TAB2,
TAC1, TACC1, TACC2, TACC3, TACO1, TACR1, TACR2, TADA1, TADA2B, TADA3, TAF1, TAF10, TAF11, TAF12, TAF13, TAF15, TAF1A, TAF1B, TAF1C, TAF1D, TAF2, TAF3, TAF4, TAF4B, TAF5,
TAF5L, TAF6, TAF6L, TAF7, TAF8, TAF9, TAF9B, TAFA2, TAFA3, TAFA4, TAFA5, TAFAZZIN, TAGLN, TAGLN2, TAL1, TALDO1, TAMALIN, TAMM41, TANC1, TANGO2, TANGO6, TANK, TAOK1, TAOK2, TAOK3,
TAP1, TAP2, TAPBP, TAPBPL, TAPT1, TARBP1, TARBP2, TARDBP, TARS1, TARS2, TARS3, TAS1R1, TAS2R14, TAS2R40, TASL, TASOR, TASOR2, TASP1, TATDN1, TATDN2, TATDN3, TAX1BP1, TAX1BP3, TBC1D1, TBC1D10A,
TBC1D10B, TBC1D10C, TBC1D12, TBC1D13, TBC1D14, TBC1D15, TBC1D16, TBC1D17, TBC1D19, TBC1D2, TBC1D20, TBC1D22A, TBC1D22B, TBC1D23, TBC1D24, TBC1D25, TBC1D2B, TBC1D30, TBC1D31, TBC1D32, TBC1D4, TBC1D5, TBC1D7, TBC1D8, TBC1D9,
TBC1D9B, TBCB, TBCC, TBCCD1, TBCD, TBCE, TBCEL, TBCK, TBK1, TBKBP1, TBL1X, TBL1XR1, TBL1Y, TBL2, TBL3, TBP, TBPL1, TBR1, TBX1, TBX10, TBX15, TBX18, TBX2, TBX20, TBX21,
TBX3, TBX4, TBX6, TBXA2R, TBXAS1, TBXT, TCAF1, TCAF2C, TCAIM, TCAP, TCEA1, TCEA2, TCEA3, TCEAL1, TCEAL4, TCEAL9, TCEANC, TCEANC2, TCERG1, TCERG1L, TCF12, TCF15, TCF19, TCF20, TCF21,
TCF24, TCF25, TCF3, TCF4, TCF7, TCF7L1, TCF7L2, TCFL5, TCHP, TCIRG1, TCN2, TCOF1, TCP1, TCP11L1, TCP11L2, TCTA, TCTN1, TCTN2, TCTN3, TDG, TDH, TDP1, TDP2, TDRD10, TDRD3,
TDRD5, TDRD7, TDRKH, TDRP, TEAD1, TEAD2, TEAD3, TEAD4, TEC, TECPR1, TECPR2, TECR, TEDC1, TEDC2, TEF, TEFM, TEKT1, TEKTIP1, TEKTL1, TELO2, TEN1, TENM2, TENM3, TENM4, TENT2,
TENT4A, TENT4B, TENT5A, TENT5B, TENT5C, TEP1, TEPSIN, TERF1, TERF2, TERF2IP, TERT, TES, TESC, TESK1, TESK2, TESMIN, TESPA1, TET1, TET2, TET3, TEX10, TEX12, TEX14, TEX15, TEX19,
TEX2, TEX22, TEX26, TEX261, TEX30, TEX38, TEX44, TEX52, TEX54, TEX56P, TEX9, TFAM, TFAP2A, TFAP2C, TFAP2E, TFAP4, TFB1M, TFB2M, TFCP2, TFCP2L1, TFDP1, TFDP2, TFE3, TFEB, TFG,
TFIP11, TFPI, TFPI2, TFPT, TFR2, TFRC, TGDS, TGFA, TGFB1, TGFB1I1, TGFB2, TGFB3, TGFBI, TGFBR1, TGFBR2, TGFBR3, TGFBR3L, TGFBRAP1, TGIF1, TGIF2, TGIF2-RAB5IF, TGM5, TGM6, TGOLN2, TGS1,
THADA, THAP1, THAP10, THAP11, THAP12, THAP2, THAP3, THAP4, THAP5, THAP6, THAP7, THAP8, THAP9, THBD, THBS1, THBS3, THBS4, THEM4, THEM6, THG1L, THNSL1, THNSL2, THOC1, THOC2, THOC3,
THOC5, THOC6, THOC7, THOP1, THPO, THRA, THRAP3, THRB, THSD7A, THSD7B, THSD8, THTPA, THUMPD1, THUMPD2, THUMPD3, THY1, THYN1, TIA1, TIAL1, TIAM1, TIAM2, TICAM1, TICAM2, TICRR, TIE1,
TIFA, TIGAR, TIGD1, TIGD2, TIGD3, TIGD4, TIGD5, TIGD6, TIGD7, TIMCC, TIMELESS, TIMM10, TIMM10B, TIMM13, TIMM17A, TIMM17B, TIMM21, TIMM22, TIMM23, TIMM23B, TIMM29, TIMM44, TIMM50, TIMM8A, TIMM8B,
TIMM9, TIMMDC1, TIMP1, TIMP2, TIMP3, TIMP4, TINAGL1, TINF2, TIPARP, TIPE1, TIPE2, TIPIN, TIPRL, TIRAP, TJAP1, TJP1, TJP2, TJP3, TK1, TK2, TKFC, TKT, TLCD1, TLCD2, TLCD3A,
TLCD3B, TLCD4, TLCD4-RWDD3, TLCD5, TLDC2, TLE1, TLE2, TLE3, TLE4, TLE5, TLE6, TLK1, TLK2, TLL1, TLL2, TLN1, TLN2, TLNRD1, TLR1, TLR2, TLR3, TLR5, TLR6, TLX1, TLX2,
TLX3, TM2D1, TM2D2, TM2D3, TM4SF19, TM6SF1, TM7SF2, TM7SF3, TM9SF1, TM9SF2, TM9SF3, TM9SF4, TMA16, TMA7, TMBIM1, TMBIM4, TMBIM6, TMC4, TMC5, TMC6, TMC7, TMC8, TMCC1, TMCC2, TMCC3,
TMCO1, TMCO4, TMCO6, TMED1, TMED10, TMED2, TMED3, TMED4, TMED5, TMED7, TMED8, TMED9, TMEFF1, TMEFF2, TMEM100, TMEM101, TMEM106B, TMEM106C, TMEM107, TMEM108, TMEM109, TMEM11, TMEM114, TMEM115, TMEM116,
TMEM117, TMEM120A, TMEM120B, TMEM121, TMEM121B, TMEM123, TMEM125, TMEM126A, TMEM126B, TMEM127, TMEM128, TMEM129, TMEM130, TMEM131, TMEM131L, TMEM132A, TMEM132B, TMEM132C, TMEM132D, TMEM132E, TMEM134, TMEM135, TMEM138, TMEM140, TMEM141,
TMEM143, TMEM144, TMEM145, TMEM147, TMEM14A, TMEM14B, TMEM14C, TMEM150A, TMEM150B, TMEM151A, TMEM151B, TMEM154, TMEM156, TMEM158, TMEM160, TMEM161A, TMEM161B, TMEM163, TMEM164, TMEM165, TMEM167A, TMEM167B, TMEM168, TMEM169, TMEM17,
TMEM170A, TMEM170B, TMEM171, TMEM175, TMEM176A, TMEM177, TMEM178A, TMEM178B, TMEM179B, TMEM18, TMEM181, TMEM182, TMEM183A, TMEM184A, TMEM184B, TMEM184C, TMEM185A, TMEM185B, TMEM186, TMEM187, TMEM190, TMEM191B, TMEM191C, TMEM192, TMEM196,
TMEM198, TMEM200A, TMEM200B, TMEM200C, TMEM201, TMEM203, TMEM204, TMEM205, TMEM208, TMEM209, TMEM213, TMEM214, TMEM215, TMEM216, TMEM217, TMEM218, TMEM219, TMEM220, TMEM221, TMEM222, TMEM223, TMEM229A, TMEM229B, TMEM230, TMEM231,
TMEM232, TMEM234, TMEM235, TMEM237, TMEM238, TMEM240, TMEM242, TMEM243, TMEM245, TMEM247, TMEM248, TMEM25, TMEM250, TMEM253, TMEM254, TMEM255A, TMEM255B, TMEM256, TMEM256-PLSCR3, TMEM258, TMEM259, TMEM26, TMEM260, TMEM263, TMEM266,
TMEM267, TMEM268, TMEM271, TMEM272, TMEM273, TMEM275, TMEM33, TMEM35B, TMEM37, TMEM38A, TMEM38B, TMEM39A, TMEM39B, TMEM41A, TMEM41B, TMEM42, TMEM43, TMEM44, TMEM45A, TMEM47, TMEM50A, TMEM50B, TMEM51, TMEM52, TMEM53,
TMEM54, TMEM59, TMEM59L, TMEM60, TMEM61, TMEM62, TMEM63A, TMEM63B, TMEM64, TMEM65, TMEM67, TMEM68, TMEM69, TMEM70, TMEM71, TMEM74, TMEM74B, TMEM78, TMEM79, TMEM80, TMEM82, TMEM87A, TMEM87B, TMEM88, TMEM8B,
TMEM9, TMEM91, TMEM94, TMEM97, TMEM98, TMEM9B, TMF1, TMIE, TMIGD3, TMLHE, TMOD1, TMOD2, TMOD3, TMPO, TMPPE, TMPRSS11F, TMPRSS12, TMPRSS13, TMPRSS3, TMPRSS4, TMSB10, TMSB15A, TMSB15B, TMSB4X, TMT1A,
TMT1B, TMTC2, TMTC3, TMTC4, TMUB1, TMUB2, TMX1, TMX2, TMX3, TMX4, TNC, TNFAIP1, TNFAIP2, TNFAIP3, TNFAIP8, TNFRSF10A, TNFRSF10B, TNFRSF10D, TNFRSF11A, TNFRSF11B, TNFRSF12A, TNFRSF13C, TNFRSF14, TNFRSF17, TNFRSF18,
TNFRSF19, TNFRSF1A, TNFRSF1B, TNFRSF21, TNFRSF25, TNFRSF8, TNFSF10, TNFSF11, TNFSF12, TNFSF13, TNFSF13B, TNFSF9, TNIK, TNIP1, TNIP2, TNIP3, TNK1, TNK2, TNKS, TNKS2, TNNC1, TNNC2, TNNI3, TNNI3K, TNNT1,
TNNT3, TNPO1, TNPO2, TNPO3, TNRC18, TNRC6A, TNRC6B, TNRC6C, TNS1, TNS2, TNXB, TOB1, TOB2, TOE1, TOGARAM1, TOGARAM2, TOLLIP, TOM1, TOM1L1, TOMM20, TOMM20L, TOMM22, TOMM34, TOMM40, TOMM40L,
TOMM5, TOMM6, TOMM7, TOMM70, TONSL, TOP1, TOP1MT, TOP2A, TOP2B, TOP3A, TOP3B, TOP6BL, TOPBP1, TOPORS, TOR1A, TOR1AIP1, TOR1AIP2, TOR1B, TOR2A, TOR4A, TOX, TOX3, TOX4, TP53, TP53BP1,
TP53BP2, TP53I13, TP53I3, TP53INP1, TP53INP2, TP53RK, TP53TG5, TP73, TPBG, TPBGL, TPCN1, TPCN2, TPD52, TPD52L1, TPD52L2, TPGS1, TPGS2, TPH2, TPI1, TPK1, TPM1, TPM2, TPM3, TPM4, TPMT,
TPP1, TPP2, TPPP, TPPP3, TPR, TPRA1, TPRG1L, TPRKB, TPRN, TPRX1, TPST1, TPT1, TPX2, TRA2A, TRA2B, TRABD, TRABD2A, TRABD2B, TRAC, TRADD, TRAF1, TRAF2, TRAF3, TRAF3IP2, TRAF4,
TRAF5, TRAF6, TRAF7, TRAFD1, TRAIP, TRAJ27, TRAJ28, TRAK1, TRAK2, TRAM1, TRAM1L1, TRAM2, TRANK1, TRAP1, TRAPPC1, TRAPPC10, TRAPPC11, TRAPPC12, TRAPPC13, TRAPPC14, TRAPPC2, TRAPPC2B, TRAPPC2L, TRAPPC3, TRAPPC4,
TRAPPC5, TRAPPC6A, TRAPPC6B, TRAPPC8, TRAPPC9, TRAV22, TRAV3, TRAV8-2, TRAV8-4, TRAV8-6, TRBC1, TRBC2, TRBJ2-1, TRBJ2-2, TRBJ2-2P, TRBJ2-3, TRBJ2-4, TRBJ2-5, TRBJ2-6, TRBJ2-7, TRBV17, TRBV3-1, TRBV6-6, TRBV7-9, TRDMT1,
TRERF1, TREX1, TREX2, TRGJP1, TRGV1, TRGV8, TRIAP1, TRIB1, TRIB2, TRIB3, TRIL, TRIM10, TRIM11, TRIM13, TRIM14, TRIM16, TRIM16L, TRIM17, TRIM2, TRIM21, TRIM22, TRIM23, TRIM24, TRIM25, TRIM26,
TRIM27, TRIM28, TRIM3, TRIM32, TRIM33, TRIM34, TRIM35, TRIM36, TRIM37, TRIM38, TRIM39, TRIM4, TRIM41, TRIM44, TRIM45, TRIM46, TRIM47, TRIM5, TRIM52, TRIM54, TRIM56, TRIM58, TRIM59, TRIM6, TRIM6-TRIM34,
TRIM62, TRIM65, TRIM66, TRIM67, TRIM68, TRIM69, TRIM7, TRIM71, TRIM8, TRIM9, TRIO, TRIOBP, TRIP10, TRIP11, TRIP12, TRIP13, TRIP4, TRIP6, TRIQK, TRIR, TRIT1, TRMO, TRMT1, TRMT10A, TRMT10B,
TRMT10C, TRMT11, TRMT112, TRMT13, TRMT1L, TRMT2A, TRMT44, TRMT5, TRMT6, TRMT61A, TRMT61B, TRMU, TRNAU1AP, TRNP1, TRNT1, TROAP, TRPA1, TRPC1, TRPC3, TRPC4, TRPC4AP, TRPC5, TRPC7, TRPM1, TRPM2,
TRPM3, TRPM4, TRPM7, TRPS1, TRPT1, TRPV2, TRPV3, TRRAP, TRUB1, TRUB2, TSACC, TSC1, TSC2, TSC22D1, TSC22D2, TSC22D4, TSEN15, TSEN2, TSEN34, TSEN54, TSFM, TSG101, TSGA10, TSGA10IP, TSHR,
TSHZ1, TSHZ2, TSHZ3, TSKU, TSLIG1, TSLIG2, TSLIG3A, TSLIG3B, TSLIG3C, TSN, TSNARE1, TSNAX, TSNAX-DISC1, TSNAXIP1, TSPAN1, TSPAN10, TSPAN11, TSPAN12, TSPAN13, TSPAN14, TSPAN15, TSPAN16, TSPAN17, TSPAN18, TSPAN19,
TSPAN2, TSPAN3, TSPAN31, TSPAN32, TSPAN33, TSPAN4, TSPAN5, TSPAN7, TSPAN9, TSPEAR, TSPO, TSPOAP1, TSPYL1, TSPYL2, TSPYL4, TSPYL5, TSR1, TSR2, TSR3, TSSC4, TSSK2, TSSK3, TSSK6, TST, TSTD1,
TSTD2, TSTD3P, TTBK1, TTBK2, TTC1, TTC12, TTC13, TTC14, TTC16, TTC17, TTC19, TTC21A, TTC21B, TTC22, TTC23, TTC23L, TTC27, TTC28, TTC29, TTC3, TTC31, TTC32, TTC33, TTC38, TTC39A,
TTC39B, TTC39C, TTC4, TTC5, TTC6, TTC7A, TTC7B, TTC8, TTC9, TTC9B, TTC9C, TTF1, TTF2, TTI1, TTI2, TTK, TTL, TTLL1, TTLL11, TTLL12, TTLL13, TTLL4, TTLL5, TTLL6, TTLL7,
TTLL8, TTLL9, TTPA, TTPAL, TTYH1, TTYH2, TTYH3, TUB, TUBA1A, TUBA1B, TUBA1C, TUBA4A, TUBA4B, TUBA8, TUBB, TUBB2A, TUBB2B, TUBB3, TUBB4A, TUBB4B, TUBB6, TUBB8, TUBD1, TUBE1, TUBG1,
TUBG2, TUBGCP2, TUBGCP3, TUBGCP4, TUBGCP5, TUBGCP6, TUFM, TUFT1, TULP1, TULP2, TULP3, TULP4, TUNAR, TUSC1, TUSC2, TUSC3, TUT1, TUT4, TUT7, TVP23A, TVP23B, TVP23C, TWF1, TWF2, TWIST1,
TWIST2, TWNK, TWSG1, TXLNA, TXLNG, TXN, TXN2, TXNDC11, TXNDC12, TXNDC15, TXNDC16, TXNDC17, TXNDC2, TXNDC5, TXNDC9, TXNIP, TXNL1, TXNL4A, TXNL4B, TXNRD1, TXNRD2, TXNRD3, TYK2, TYMP, TYMS,
TYRO3, TYROBP, TYSND1, TYW1, TYW1B, TYW2, TYW3, TYW5, TZMP1, U2AF1, U2AF1L4, U2AF2, U2SURP, UACA, UAP1, UAP1L1, UBA1, UBA2, UBA3, UBA5, UBA52, UBA6, UBA7, UBAC1, UBAC2,
UBALD1, UBALD2, UBAP1, UBAP2, UBAP2L, UBASH3A, UBASH3B, UBB, UBC, UBE2A, UBE2B, UBE2C, UBE2D1, UBE2D2, UBE2D3, UBE2D4, UBE2E1, UBE2E2, UBE2E3, UBE2F, UBE2F-SCLY, UBE2G1, UBE2G2, UBE2H, UBE2I,
UBE2J1, UBE2J2, UBE2K, UBE2L3, UBE2L5, UBE2L6, UBE2M, UBE2N, UBE2O, UBE2Q1, UBE2Q2, UBE2R2, UBE2S, UBE2T, UBE2V1, UBE2V2, UBE2W, UBE2Z, UBE3A, UBE3B, UBE3C, UBE3D, UBE4A, UBE4B, UBFD1,
UBIAD1, UBL3, UBL4A, UBL5, UBL7, UBLCP1, UBN1, UBN2, UBOX5, UBP1, UBQLN1, UBQLN2, UBQLN4, UBR1, UBR2, UBR3, UBR4, UBR5, UBR7, UBTD1, UBTD2, UBTF, UBXN1, UBXN10, UBXN11,
UBXN2A, UBXN2B, UBXN4, UBXN6, UBXN7, UBXN8, UCHL1, UCHL3, UCHL5, UCK1, UCK2, UCKL1, UCN, UCP1, UCP2, UCP3, UEVLD, UFC1, UFD1, UFL1, UFM1, UFSP1, UFSP2, UGCG, UGDH,
UGGT1, UGGT2, UGP2, UGT3A1, UGT8, UHMK1, UHRF1, UHRF2, UIMC1, ULBP1, ULBP2, ULBP3, ULK1, ULK2, ULK3, ULK4, UMAD1, UMPS, UNC119, UNC119B, UNC13A, UNC13B, UNC13D, UNC45A, UNC50,
UNC5A, UNC5B, UNC5C, UNC5D, UNC79, UNC80, UNC93A, UNC93B1, UNCX, UNG, UNK, UNKL, UPF1, UPF2, UPF3A, UPF3B, UPK1B, UPK2, UPK3A, UPK3B, UPK3BL1, UPP1, UPP2, UPRT, UQCC1,
UQCC2, UQCC3, UQCC4, UQCC5, UQCC6, UQCR10, UQCR11, UQCRB, UQCRC1, UQCRC2, UQCRH, UQCRQ, URB1, URB2, URGCP, URGCP-MRPS24, URI1, URM1, UROD, UROS, USB1, USE1, USF1, USF2, USF3,
USH1G, USHBP1, USO1, USP1, USP10, USP11, USP12, USP13, USP14, USP15, USP16, USP18, USP19, USP2, USP20, USP21, USP22, USP24, USP25, USP27X, USP28, USP3, USP30, USP31, USP32,
USP33, USP34, USP35, USP36, USP37, USP38, USP39, USP4, USP40, USP41P, USP42, USP43, USP44, USP45, USP46, USP47, USP48, USP49, USP5, USP51, USP53, USP54, USP6NL, USP7, USP8,
USP9X, USPL1, UST, UTP11, UTP14A, UTP15, UTP18, UTP20, UTP23, UTP25, UTP3, UTP4, UTP6, UTRN, UTS2B, UVRAG, UVSSA, UXS1, UXT, VAC14, VAMP1, VAMP2, VAMP3, VAMP4, VAMP5,
VAMP7, VAMP8, VANGL1, VANGL2, VAPA, VAPB, VARS1, VARS2, VASH1, VASH2, VASN, VASP, VAT1, VAT1L, VAV1, VAV2, VAV3, VAX1, VAX2, VBP1, VCAM1, VCAN, VCF1, VCF2, VCL,
VCPIP1, VCPKMT, VDAC1, VDAC2, VDAC3, VDR, VEGFA, VEGFB, VEGFC, VENTX, VEPH1, VEZF1, VEZT, VGF, VGLL2, VGLL3, VGLL4, VHL, VIL1, VILL, VIM, VIPAS39, VIPR1, VIPR2, VIRMA,
VKORC1, VKORC1L1, VLDLR, VMA12, VMA21, VMA22, VMAC, VMP1, VOPP1, VPS11, VPS13A, VPS13B, VPS13C, VPS13D, VPS16, VPS18, VPS25, VPS26A, VPS26B, VPS26C, VPS28, VPS29, VPS33A, VPS33B, VPS35,
VPS35L, VPS36, VPS37A, VPS37B, VPS37C, VPS37D, VPS39, VPS41, VPS45, VPS4A, VPS4B, VPS50, VPS51, VPS52, VPS53, VPS54, VPS72, VPS8, VPS9D1, VRK1, VRK3, VRTN, VSIG10, VSIG10L, VSIG2,
VSIG8, VSIR, VSNL1, VSTM2A, VSTM2B, VSTM2L, VSTM4, VSTM5, VSX1, VTA1, VTI1A, VTI1B, VWA1, VWA2, VWA3B, VWA5A, VWA5B1, VWA5B2, VWA7, VWA8, VWC2, VWC2L, VWCE, VWDE, VXN,
WAC, WAPL, WARS1, WARS2, WAS, WASF1, WASF2, WASF3, WASHC2A, WASHC2C, WASHC3, WASHC4, WASHC5, WASL, WBP1, WBP11, WBP1L, WBP2, WBP4, WDCP, WDFY1, WDFY2, WDFY3, WDHD1, WDPCP,
WDR1, WDR11, WDR12, WDR13, WDR17, WDR18, WDR19, WDR20, WDR24, WDR25, WDR26, WDR27, WDR3, WDR31, WDR33, WDR35, WDR36, WDR37, WDR38, WDR4, WDR41, WDR43, WDR44, WDR45, WDR45B,
WDR46, WDR47, WDR48, WDR5, WDR53, WDR54, WDR55, WDR59, WDR5B, WDR6, WDR62, WDR7, WDR70, WDR72, WDR73, WDR74, WDR75, WDR76, WDR77, WDR81, WDR82, WDR83, WDR83OS, WDR86, WDR87,
WDR89, WDR90, WDR91, WDR93, WDSUB1, WDTC1, WEE1, WFDC2, WFDC3, WHAMM, WHR1, WHRN, WIF1, WIPF1, WIPF2, WIPF3, WIPI1, WIPI2, WIZ, WLS, WNK1, WNK2, WNK3, WNK4, WNT1,
WNT10A, WNT10B, WNT11, WNT2, WNT2B, WNT3, WNT3A, WNT5B, WNT6, WNT7A, WNT7B, WNT9A, WNT9B, WRAP53, WRAP73, WRN, WRNIP1, WSB1, WSB2, WSCD1, WSCD2, WT1, WTAP, WTIP, WWC1,
WWC2, WWC3, WWOX, WWP1, WWP2, WWTR1, XAB2, XBP1, XIAP, XK, XKR4, XKR5, XKR6, XKR7, XKR8, XKR9, XKRX, XPA, XPC, XPNPEP1, XPNPEP3, XPO1, XPO4, XPO5, XPO6,
XPO7, XPOT, XPR1, XRCC1, XRCC2, XRCC3, XRCC4, XRCC5, XRCC6, XRN1, XRN2, XRRA1, XTBD1, XXYLT1, XYLB, XYLT1, XYLT2, YAE1, YAF2, YAP1, YARS1, YARS2, YBEY, YBX1, YBX2,
YBX3, YDJC, YEATS2, YEATS4, YES1, YIF1A, YIF1B, YIPF1, YIPF2, YIPF3, YIPF4, YIPF5, YIPF6, YIPF7, YJU2, YJU2B, YKT6, YLPM1, YME1L1, YOD1, YPEL1, YPEL2, YPEL3, YPEL4, YPEL5,
YRDC, YTHDC1, YTHDC2, YTHDF1, YTHDF2, YTHDF3, YWHAB, YWHAE, YWHAG, YWHAH, YWHAQ, YWHAZ, YY1, YY1AP1, ZACN, ZAR1, ZAR1L, ZBBX, ZBED1, ZBED10P, ZBED11, ZBED3, ZBED4, ZBED5, ZBED6,
ZBED8, ZBED8L, ZBTB1, ZBTB10, ZBTB11, ZBTB12, ZBTB14, ZBTB16, ZBTB17, ZBTB18, ZBTB2, ZBTB20, ZBTB21, ZBTB22, ZBTB24, ZBTB25, ZBTB26, ZBTB3, ZBTB32, ZBTB33, ZBTB34, ZBTB35, ZBTB37, ZBTB38, ZBTB39,
ZBTB4, ZBTB40, ZBTB41, ZBTB42, ZBTB43, ZBTB44, ZBTB45, ZBTB46, ZBTB47, ZBTB48, ZBTB49, ZBTB5, ZBTB6, ZBTB7A, ZBTB7B, ZBTB7C, ZBTB8A, ZBTB8B, ZBTB9, ZC2HC1A, ZC2HC1C, ZC3H10, ZC3H11A, ZC3H11D, ZC3H12A,
ZC3H12C, ZC3H12D, ZC3H13, ZC3H14, ZC3H15, ZC3H18, ZC3H3, ZC3H4, ZC3H6, ZC3H7A, ZC3H7B, ZC3H8, ZC3HAV1, ZC3HAV1L, ZC3HC1, ZC4H2, ZCCHC10, ZCCHC12, ZCCHC14, ZCCHC17, ZCCHC18, ZCCHC2, ZCCHC24, ZCCHC4, ZCCHC7,
ZCCHC8, ZCCHC9, ZCRB1, ZCWPW1, ZCWPW2, ZDBF2, ZDHHC1, ZDHHC11, ZDHHC12, ZDHHC13, ZDHHC14, ZDHHC15, ZDHHC16, ZDHHC17, ZDHHC18, ZDHHC19, ZDHHC2, ZDHHC20, ZDHHC21, ZDHHC22, ZDHHC23, ZDHHC24, ZDHHC3, ZDHHC4, ZDHHC5,
ZDHHC6, ZDHHC7, ZDHHC8, ZDHHC9, ZEB1, ZEB2, ZER1, ZFAND1, ZFAND2A, ZFAND2B, ZFAND3, ZFAND4, ZFAND5, ZFAND6, ZFAT, ZFC3H1, ZFHX2, ZFHX4, ZFP1, ZFP14, ZFP2, ZFP28, ZFP3, ZFP30, ZFP36,
ZFP36L1, ZFP36L2, ZFP37, ZFP41, ZFP42, ZFP62, ZFP64, ZFP69, ZFP69B, ZFP82, ZFP90, ZFP91, ZFP91-CNTF, ZFPL1, ZFPM1, ZFPM2, ZFR, ZFTA, ZFTRAF1, ZFX, ZFY, ZFYVE1, ZFYVE16, ZFYVE19, ZFYVE21,
ZFYVE26, ZFYVE27, ZFYVE28, ZFYVE9, ZGPAT, ZGRF1, ZHX1, ZHX1-C8orf76, ZHX2, ZHX3, ZIC1, ZIC2, ZIC3, ZIC4, ZIC5, ZIK1, ZKSCAN1, ZKSCAN2, ZKSCAN3, ZKSCAN4, ZKSCAN5, ZKSCAN7, ZKSCAN8, ZMAT1, ZMAT2,
ZMAT3, ZMAT4, ZMAT5, ZMIZ1, ZMIZ2, ZMPSTE24, ZMYM1, ZMYM2, ZMYM3, ZMYM4, ZMYM5, ZMYM6, ZMYND11, ZMYND12, ZMYND15, ZMYND19, ZMYND8, ZNF10, ZNF101, ZNF106, ZNF107, ZNF114, ZNF117, ZNF12, ZNF121,
ZNF124, ZNF133, ZNF134, ZNF135, ZNF136, ZNF138, ZNF14, ZNF140, ZNF141, ZNF142, ZNF143, ZNF146, ZNF148, ZNF154, ZNF16, ZNF160, ZNF165, ZNF169, ZNF17, ZNF174, ZNF175, ZNF177, ZNF18, ZNF180, ZNF181,
ZNF182, ZNF184, ZNF185, ZNF189, ZNF19, ZNF195, ZNF197, ZNF2, ZNF20, ZNF200, ZNF202, ZNF205, ZNF207, ZNF211, ZNF212, ZNF213, ZNF214, ZNF215, ZNF217, ZNF219, ZNF22, ZNF221, ZNF222, ZNF223, ZNF224,
ZNF225, ZNF226, ZNF227, ZNF23, ZNF230, ZNF232, ZNF233, ZNF234, ZNF235, ZNF236, ZNF239, ZNF24, ZNF248, ZNF25, ZNF250, ZNF251, ZNF253, ZNF254, ZNF256, ZNF26, ZNF260, ZNF263, ZNF264, ZNF266, ZNF267,
ZNF268, ZNF273, ZNF274, ZNF275, ZNF276, ZNF277, ZNF28, ZNF280A, ZNF280B, ZNF280C, ZNF280D, ZNF281, ZNF282, ZNF283, ZNF284, ZNF286A, ZNF286B, ZNF287, ZNF292, ZNF296, ZNF3, ZNF30, ZNF300, ZNF302, ZNF304,
ZNF311, ZNF316, ZNF317, ZNF318, ZNF319, ZNF32, ZNF320, ZNF321P, ZNF322, ZNF324, ZNF324B, ZNF326, ZNF329, ZNF331, ZNF333, ZNF334, ZNF335, ZNF337, ZNF33A, ZNF33B, ZNF34, ZNF341, ZNF343, ZNF345, ZNF346,
ZNF347, ZNF35, ZNF350, ZNF354A, ZNF354B, ZNF354C, ZNF362, ZNF365, ZNF367, ZNF37A, ZNF383, ZNF384, ZNF385A, ZNF385B, ZNF385C, ZNF385D, ZNF391, ZNF394, ZNF395, ZNF396, ZNF397, ZNF398, ZNF404, ZNF407, ZNF408,
ZNF41, ZNF410, ZNF414, ZNF416, ZNF417, ZNF418, ZNF419, ZNF420, ZNF423, ZNF425, ZNF426, ZNF428, ZNF429, ZNF43, ZNF430, ZNF431, ZNF432, ZNF433, ZNF436, ZNF438, ZNF439, ZNF44, ZNF440, ZNF441, ZNF442,
ZNF443, ZNF444, ZNF445, ZNF446, ZNF449, ZNF45, ZNF451, ZNF454, ZNF460, ZNF461, ZNF462, ZNF467, ZNF468, ZNF470, ZNF471, ZNF473, ZNF474, ZNF48, ZNF480, ZNF483, ZNF484, ZNF485, ZNF487, ZNF488, ZNF490,
ZNF493, ZNF496, ZNF497, ZNF500, ZNF501, ZNF502, ZNF503, ZNF506, ZNF507, ZNF510, ZNF511, ZNF511-PRAP1, ZNF512, ZNF512B, ZNF513, ZNF514, ZNF516, ZNF517, ZNF518A, ZNF518B, ZNF519, ZNF521, ZNF524, ZNF525, ZNF526,
ZNF527, ZNF528, ZNF529, ZNF530, ZNF532, ZNF534, ZNF536, ZNF540, ZNF541, ZNF543, ZNF544, ZNF546, ZNF547, ZNF548, ZNF549, ZNF550, ZNF551, ZNF552, ZNF554, ZNF555, ZNF557, ZNF558, ZNF559, ZNF561, ZNF562,
ZNF563, ZNF564, ZNF565, ZNF566, ZNF567, ZNF568, ZNF569, ZNF57, ZNF570, ZNF571, ZNF573, ZNF574, ZNF575, ZNF576, ZNF577, ZNF578, ZNF579, ZNF580, ZNF581, ZNF582, ZNF583, ZNF584, ZNF585A, ZNF585B, ZNF586,
ZNF587, ZNF587B, ZNF589, ZNF592, ZNF593, ZNF594, ZNF595, ZNF596, ZNF598, ZNF599, ZNF600, ZNF605, ZNF606, ZNF607, ZNF608, ZNF609, ZNF610, ZNF611, ZNF613, ZNF614, ZNF615, ZNF616, ZNF618, ZNF619, ZNF620,
ZNF621, ZNF622, ZNF623, ZNF624, ZNF625, ZNF625-ZNF20, ZNF626, ZNF627, ZNF628, ZNF629, ZNF630, ZNF638, ZNF639, ZNF641, ZNF644, ZNF646, ZNF649, ZNF652, ZNF653, ZNF654, ZNF655, ZNF66, ZNF662, ZNF664, ZNF665,
ZNF667, ZNF668, ZNF669, ZNF670, ZNF670-ZNF695, ZNF671, ZNF672, ZNF674, ZNF675, ZNF677, ZNF678, ZNF680, ZNF681, ZNF682, ZNF684, ZNF687, ZNF688, ZNF689, ZNF69, ZNF691, ZNF692, ZNF695, ZNF696, ZNF697, ZNF699,
ZNF7, ZNF70, ZNF700, ZNF701, ZNF703, ZNF706, ZNF707, ZNF708, ZNF709, ZNF71, ZNF710, ZNF711, ZNF713, ZNF714, ZNF717, ZNF718, ZNF721, ZNF724, ZNF726, ZNF730, ZNF732, ZNF736, ZNF737, ZNF738, ZNF74,
ZNF740, ZNF746, ZNF747, ZNF749, ZNF75A, ZNF75D, ZNF76, ZNF761, ZNF763, ZNF764, ZNF765, ZNF766, ZNF768, ZNF77, ZNF770, ZNF771, ZNF773, ZNF774, ZNF775, ZNF776, ZNF777, ZNF778, ZNF780A, ZNF780B, ZNF781,
ZNF782, ZNF783, ZNF784, ZNF785, ZNF786, ZNF787, ZNF788P, ZNF789, ZNF79, ZNF790, ZNF791, ZNF792, ZNF793, ZNF799, ZNF8, ZNF800, ZNF804A, ZNF804B, ZNF805, ZNF808, ZNF81, ZNF813, ZNF816, ZNF821, ZNF823,
ZNF827, ZNF829, ZNF83, ZNF830, ZNF836, ZNF837, ZNF839, ZNF84, ZNF841, ZNF843, ZNF844, ZNF845, ZNF846, ZNF85, ZNF850, ZNF852, ZNF853, ZNF860, ZNF862, ZNF865, ZNF875, ZNF878, ZNF879, ZNF880, ZNF891,
ZNF91, ZNF92, ZNF93, ZNFX1, ZNG1B, ZNG1C, ZNG1E, ZNHIT1, ZNHIT2, ZNHIT3, ZNHIT6, ZNRD2, ZNRF1, ZNRF2, ZNRF3, ZPBP2, ZPR1, ZRANB2, ZRANB3, ZRSR2, ZSCAN1, ZSCAN10, ZSCAN12, ZSCAN16, ZSCAN18

Transcription factor: RBBP5 (RB binding protein 5, histone lysine methyltransferase complex subunit)
